Organism: Macaca mulatta
Source: Gene Ontology annotations
Aspect: biological process
Evidence codes: IEA electronic annotation

Genes annotated directly (2):
- FIGNL1 (fidgetin like 1): involved in, IEA
- FIRRM (FIGNL1 interacting regulator of recombination and mitosis): involved in, IEA

GO term: DNA recombinase disassembly
The disaggregation of a DNA recombinase complex into its constituent strand exchange proteins (recombinases).
Identifier: GO:1990986
Parent terms: is a protein-DNA complex disassembly
